quinol-cytochrome-c reductase activity
Gallus gallus, Gene Ontology annotations

Enables the transfer of a solute or solutes from one side of a membrane to the other according to the reaction: a quinol + 2 Fe(III)-cytochrome c = a quinone + 2 Fe(II)-cytochrome c + 2 H+(out).

Identifier: GO:0008121
Parent terms: is a electron transfer activity; is a proton transmembrane transporter activity; is a oxidoreduction-driven active transmembrane transporter activity; is a oxidoreductase activity, acting on diphenols and related substances as donors; is a active monoatomic ion transmembrane transporter activity
Aspect: molecular function
Evidence codes: IBA biological aspect of ancestor; IEA electronic annotation; ISS sequence or structural similarity

Genes annotated directly (3):
- CYTB (cytochrome b): contributes to, IBA | enables, IEA
- MT-CYB: contributes to, IBA | enables, IEA
- UQCRFS1 (ubiquinol-cytochrome c reductase, Rieske iron-sulfur polypeptide 1): enables, IEA; ISS
